Organism: Homo sapiens
Source: Harmonizome dataset GO Biological Process Annotations 2023
Set type: biological process
Association: gene-biological process associations from curated gene annotations
Measurement: association by literature curation

Genes (15):
ADIPOQ, C1QC, CASP8, CSF1, FADD, HSF1, ID2, IL34, INHA, INHBA, LIF, PF4, PRKCA, PTPN2, RIPK1

Gene set: regulation of macrophage differentiation
Any process that modulates the frequency, rate or extent of macrophage differentiation. (Gene Ontology, GO_0045649)
Link: http://amigo.geneontology.org/amigo/term/GO_0045649
